Organism: Homo sapiens
Source: Rat Genome Database disease ontology annotations
Evidence codes: IAGP association of genotype and phenotype

Genes annotated directly (1):
- LARS2 (leucyl-tRNA synthetase 2, mitochondrial): IAGP from OMIM; IAGP from ClinVar PMID:24033266; IAGP from ClinVar PMID:25741868; 1 more

Disease: HYDROPS, LACTIC ACIDOSIS, AND SIDEROBLASTIC ANEMIA
Identifier: DOID:9002027
Synonyms: HLASA; HYDROPS-LACTIC ACIDOSIS-SIDEROBLASTIC ANEMIA-MULTISYSTEMIC FAILURE SYNDROME
Parent terms: is a sideroblastic anemia; is a Congenital Infantile Lactic Acidosis; is a Hydrops Fetalis
